TRIP10
Homo sapiens, miEAA, miRTarBase mature

microRNAs (42):
- hsa-miR-106a-5p
- hsa-miR-106b-5p
- hsa-miR-1203
- hsa-miR-130b-3p
- hsa-miR-1343-3p
- hsa-miR-142-5p
- hsa-miR-153-3p
- hsa-miR-153-5p
- hsa-miR-17-5p
- hsa-miR-185-3p
- hsa-miR-186-5p
- hsa-miR-190a-3p
- hsa-miR-195-5p
- hsa-miR-20a-5p
- hsa-miR-20b-5p
- hsa-miR-3149
- hsa-miR-3163
- hsa-miR-3609
- hsa-miR-410-3p
- hsa-miR-4283
- hsa-miR-4446-5p
- hsa-miR-4489
- hsa-miR-4537
- hsa-miR-4698
- hsa-miR-4743-5p
- hsa-miR-4786-3p
- hsa-miR-4796-3p
- hsa-miR-519a-3p
- hsa-miR-519b-3p
- hsa-miR-519c-3p
- hsa-miR-519d-3p
- hsa-miR-526b-3p
- hsa-miR-548ah-5p
- hsa-miR-5590-3p
- hsa-miR-568
- hsa-miR-615-3p
- hsa-miR-6742-3p
- hsa-miR-6783-3p
- hsa-miR-6801-5p
- hsa-miR-6852-5p
- hsa-miR-93-5p
- hsa-miR-939-3p
